# blepharocheilodontic syndrome 1

Organism: Rattus norvegicus
Source: Alliance of Genome Resources disease annotations
Evidence codes: IEA electronic annotation

A blepharocheilodontic syndrome that has material basis in heterozygous mutation in the CDH1 gene on chromosome 16q22.

Associated genes (1):
- Cdh1 (cadherin 1): implicated via orthology, IEA based on CDH1 (Hsa)

Identifier: DOID:0080345
Synonyms: BCDS1
Parent terms: is a blepharocheilodontic syndrome
